Disease: CACNA1C-related isolated congenital Long QT syndrome
Species: Homo sapiens
Database: Orphanet rare diseases and associated genes
Identifier: ORPHA:727156
Parent terms: is a Isolated congenital long QT syndrome

Associated genes (1):
- CACNA1C (calcium voltage-gated channel subunit alpha1 C): disease-causing germline mutation(s), PMID:23677916
